Organism: Danio rerio
Source: FishEnrichr library GO Biological Process 2018
Set type: genes annotated to a Gene Ontology biological process

Genes (21):
rab13, inpp5kb, nr4a2a, cpeb1b, pparg, pkmb, rab8a, nr4a1, nr4a3, LOC103911606, nr4a2b, rab8b, pkma, inpp5ka, pck1, cyp11a1.2, cyp11c1, otop1, cyp11a1.1, rab10, pck2

Gene list: cellular response to peptide hormone stimulus (GO:0071375)
